Organism: Caenorhabditis elegans
Source: Gene Ontology annotations
Aspect: cellular component
Evidence codes: IBA biological aspect of ancestor

Genes annotated directly (1):
- hira-1 (Protein HIRA;Protein HIRA-like C-terminal domain-containing protein): part of, IBA

GO term: HIR complex
A protein complex proposed to be involved in replication-independent nucleosome assembly, by promoting histone deposition onto DNA. For example, in Saccharomyces, the complex contains Hir1p, Hir2p, Hir3p, and Hpc2p.
Identifier: GO:0000417
Synonyms: HIRA complex
Parent terms: is a protein-containing complex
